# MAPK1 (mitogen-activated protein kinase 1)

Organism: Homo sapiens
Source: KEA3, PhosphoNetworks.rawKSI library
Content: substrates found on protein microarrays (PhosphoNetworks)

Substrates (61):
- LINC00471 (long independently transcribed non-coding RNA 471)
- TSC22D3 (TSC22 domain family member 3)
- CNOT10 (CCR4-NOT transcription complex subunit 10)
- RAD51 (RAD51 recombinase)
- POLK (DNA polymerase kappa)
- NOC2L (NOC2 like nucleolar associated transcriptional repressor)
- NEIL1 (nei like DNA glycosylase 1)
- SOX10 (SRY-box transcription factor 10)
- SMC3 (structural maintenance of chromosomes 3)
- STK16 (serine/threonine kinase 16)
- SMUG1 (single-strand-selective monofunctional uracil-DNA glycosylase 1)
- VAMP3 (vesicle associated membrane protein 3)
- ABI2 (abl interactor 2)
- SSBP4 (single stranded DNA binding protein 4)
- ZCCHC8 (zinc finger CCHC-type containing 8)
- ASAP3 (ArfGAP with SH3 domain, ankyrin repeat and PH domain 3)
- RAD23B (RAD23 nucleotide excision repair protein B)
- GADD45A (growth arrest and DNA damage inducible alpha)
- MYRF (myelin regulatory factor)
- POLA2 (DNA polymerase alpha 2, accessory subunit)
- SRSF4 (serine and arginine rich splicing factor 4)
- FGR (FGR proto-oncogene, Src family tyrosine kinase)
- NANOS1 (nanos C2HC-type zinc finger 1)
- MATR3 (matrin 3)
- GPBP1L1 (GC-rich promoter binding protein 1 like 1)
- UBE2A (ubiquitin conjugating enzyme E2 A)
- RNH1 (ribonuclease/angiogenin inhibitor 1)
- HIRIP3 (HIRA interacting protein 3)
- ZBED1 (zinc finger BED-type containing 1)
- ZC3H7A (zinc finger CCCH-type containing 7A)
- CSNK1G2 (casein kinase 1 gamma 2)
- PAGE4 (PAGE family member 4)
- MDM4 (MDM4 regulator of p53)
- JADE1 (jade family PHD finger 1)
- NUP133 (nucleoporin 133)
- PRKAR1A (protein kinase cAMP-dependent type I regulatory subunit alpha)
- UPK3A (uroplakin 3A)
- MRPL10 (mitochondrial ribosomal protein L10)
- SRXN1 (sulfiredoxin 1)
- NOL7 (nucleolar protein 7)
- ERF (ETS2 repressor factor)
- EIF2AK2 (eukaryotic translation initiation factor 2 alpha kinase 2)
- CPSF3 (cleavage and polyadenylation specific factor 3)
- EXOSC7 (exosome component 7)
- RAD51C (RAD51 paralog C)
- TP53 (tumor protein p53)
- OTUD7B (OTU deubiquitinase 7B)
- ODC1 (ornithine decarboxylase 1)
- PPP1R13L (protein phosphatase 1 regulatory subunit 13 like)
- CSTF2T (cleavage stimulation factor subunit 2 tau variant)
- MDM2 (MDM2 proto-oncogene)
- PCNP (PEST proteolytic signal containing nuclear protein)
- CTTN (cortactin)
- MTA1 (metastasis associated 1)
- ZDHHC11 (zDHHC palmitoyltransferase 11)
- HLCS (holocarboxylase synthetase)
- CLK3 (CDC like kinase 3)
- MED28 (mediator complex subunit 28)
- RBM17 (RNA binding motif protein 17)
- CSRP3 (cysteine and glycine rich protein 3)
- ASPSCR1 (ASPSCR1 tether for SLC2A4, UBX domain containing)
